Gene list: DNA ligase IV complex
Species: Homo sapiens
Database: Enrichr library Jensen COMPARTMENTS
Set type: proteins located in a subcellular compartment
Resource: http://compartments.jensenlab.org/

Genes (67):
- ATM (ATM serine/threonine kinase)
- SETMAR (SET and mariner transposase domain methyltransferase)
- APTX (aprataxin)
- CUL5 (cullin 5)
- RAG2 (recombination activating 2)
- H2AX (H2A.X variant histone)
- XRCC5 (X-ray repair cross complementing 5)
- LIG3 (DNA ligase 3)
- BRCA2 (BRCA2 DNA repair associated)
- APLF (aprataxin and PNKP like factor)
- AICDA (activation induced cytidine deaminase)
- TFIP11 (tuftelin interacting protein 11)
- CDKN2D (cyclin dependent kinase inhibitor 2D)
- RAD17 (RAD17 checkpoint clamp loader component)
- TP53BP1 (tumor protein p53 binding protein 1)
- EXO1 (exonuclease 1)
- WRN (WRN RecQ like helicase)
- STN1 (STN1 subunit of CST complex)
- AHNAK (AHNAK nucleoprotein)
- XRCC6 (X-ray repair cross complementing 6)
- XRCC1 (X-ray repair cross complementing 1)
- XRCC2 (X-ray repair cross complementing 2)
- TP53 (tumor protein p53)
- PNKP (polynucleotide kinase 3'-phosphatase)
- TREX1 (three prime repair exonuclease 1)
- FAH (fumarylacetoacetate hydrolase)
- BRCA1 (BRCA1 DNA repair associated)
- RAD51 (RAD51 recombinase)
- RFC4 (replication factor C subunit 4)
- PARP3 (poly(ADP-ribose) polymerase family member 3)
- MDC1 (mediator of DNA damage checkpoint 1)
- BLM (BLM RecQ like helicase)
- ABCA7 (ATP binding cassette subfamily A member 7)
- DNASE2 (deoxyribonuclease 2, lysosomal)
- LIG4 (DNA ligase 4)
- RAD51B (RAD51 paralog B)
- RAD52 (RAD52 DNA repair protein)
- LY6G6F (lymphocyte antigen 6 family member G6F)
- CRB2 (crumbs cell polarity complex component 2)
- DCLRE1C (DNA cross-link repair 1C)
- NHEJ1 (non-homologous end joining factor 1)
- ATRX (ATRX chromatin remodeler)
- ATP23 (ATP23 metallopeptidase and ATP synthase assembly factor homolog)
- RAD54B (RAD54 homolog B)
- RAD51C (RAD51 paralog C)
- PTCH1 (patched 1)
- PRKDC (protein kinase, DNA-activated, catalytic subunit)
- SMC2 (structural maintenance of chromosomes 2)
- CHEK2 (checkpoint kinase 2)
- POLL (DNA polymerase lambda)
- NBN (nibrin)
- ATR (ATR checkpoint kinase)
- PTCH2 (patched 2)
- RAD50 (RAD50 double strand break repair protein)
- PINX1 (PIN2 (TERF1) interacting telomerase inhibitor 1)
- TDP1 (tyrosyl-DNA phosphodiesterase 1)
- XRCC4 (X-ray repair cross complementing 4)
- RAG1 (recombination activating 1)
- ITGA3 (integrin subunit alpha 3)
- ASPRV1 (aspartic peptidase retroviral like 1)
- H1-0 (H1.0 linker histone)
- MCPH1 (microcephalin 1)
- RPA2 (replication protein A2)
- XRCC3 (X-ray repair cross complementing 3)
- LIG1 (DNA ligase 1)
- PAXX (PAXX non-homologous end joining factor)
- DBNDD1 (dysbindin domain containing 1)
